Gene list: menarche and menopause (age at onset)
Species: Homo sapiens
Database: Harmonizome dataset GAD Gene-Disease Associations
Description: disease cluster belonging to disease group reproduction (Genetic Association Database)
Set type: disease
Association: gene-disease associations curated from genetic association studies
Measurement: genetic association by data aggregation from genome-wide association and other genetic association studies

Genes (7):
- BRSK1 (BR serine/threonine kinase 1)
- GCM2 (GCM transcription factor 2)
- LIN28B (lin-28 RNA binding posttranscriptional regulator B)
- MCM8 (minichromosome maintenance 8 homologous recombination repair factor)
- SYCP2L (synaptonemal complex protein 2 like)
- TRMT6 (tRNA methyltransferase 6 non-catalytic subunit)
- UIMC1 (ubiquitin interaction motif containing 1)
